# ATF4 (activating transcription factor 4)

Organism: Homo sapiens
Source: ChIP-Atlas target genes
Method: ChIP-seq peaks within 1 kb of the transcription start site, averaged over public experiments; at most 1,000 genes are listed

Genes ranked by mean peak score (1000):
CHAC1, STK40, YARS1, S100PBP, PCK2, NRL, SLC1A5, SLC7A11, ASNS, DDIT4, MTHFD2, SIAH1, IARS1, SARS1, PSAT1, SREBF1, TBL1X, ULBP1, SHMT2, TRIB3, EIF4EBP1, EIF2S3, PDAP1, BUD31, TSEN15,
GARS1, TARS1, SLC7A1, EIF1, NCOA7, SLC3A2, HSPA9, DDX19B, AARS1, MARS1, ARHGAP9, PLEKHH3, PPP1R15B, HERPUD1, GZF1, ZNF460, KNL1, GPT2, SH2B3, EIF2S2, FUT1, FGF21, GOT1, TAF15, TXNDC12,
BTF3L4, PYCR1, CLIC4, EPS15, CARS1, H2AZ1, BRCA1, RSL24D1, VLDLR, TIMM44, SESN2, KDM6B, ETFDH, C4orf46, MTHFD1L, XBP1, WDR25, WARS1, BEST1, ISL2, ATF3, ATF6, XPOT, GRB10, COQ5,
NARS1, BCAT1, HLCS, CBX4, SLC39A3, PHGDH, BLTP3A, EPRS1, COXFA4L2, TMEM267, LARS1, RACK1, CLGN, RHBDD2, CDC42BPA, CEBPG, JMY, SLC38A2, GHITM, ZBED3, CHD2, RNF41, LARP1, SECISBP2, INHBE,
CTH, PREPL, CAMKMT, TMEM9, CNOT12, GRPEL2, KMT5A, LOC100129484, TREML2, CLCN3, ANP32B, VEGFA, VPS45, MRPS15, ERP29, PMAIP1, PYROXD1, HAX1, CHN2, RAB7A, CALCOCO2, NFE2L2, TUBGCP3, CHMP4C, LRIF1,
BRD4, MGAT4A, OGT, CCDC90B, DDIT3, PLRG1, TUBE1, FAM229B, MRPS30, ZNF566, RHOQ, ATP6V1E2, HSPA13, EXOSC8, ZCCHC8, APOLD1, RPA3, NIBAN1, SLC6A9, SOX6, SLC38A1, RPL13A, CFAP107, TCF3, RPS6KA2,
TNFRSF10B, TMEM116, ABCG1, MTRNR2L2, PTPN4, PHPT1, KLHL15, TRUB1, LTN1, TM2D2, ADAM9, DNAJA3, FBXO48, APLF, OGFOD2, INPP5B, AGA, SLC33A1, RHBDD1, ALG13, PSIP1, CLASP2, CELF1, LOC102724560, CBS,
CCDC9, MTO1, GYPC, KLHDC7B, MINPP1, JDP2, PARD6A, ACD, ZNF268, MAP2K6, HDAC5, DEPDC4, COX8A, GTPBP2, ASB15, NHSL1, RCN1, ATP2C1, DCUN1D5, KDM4A, MTRNR2L8, SKA1, ATP5MC2, STC2, GLUD1,
WHR1, DXO, APOL6, CMKLR2, ISCU, SLC7A5, SEPHS1, CEP120, PEX5L, FBXO40, ATG7, SYNPO2, AP2B1, SCLT1, C4orf33, NECAP1, SOCS2, DNAJC10, ADM2, IL20RB, CST7, TMEM268, SH3KBP1, SEPHS2, ZMAT1,
PGAP2, ARID1B, CNDP2, COQ7, ATXN2, OSGIN2, ZFAND3, ZNF821, MRPL55, SLC1A4, SCYL2, ATXN7, MANSC1, TRIM66, KDM3A, THOC6, HCFC1R1, ZNHIT2, EIF3CL, EIF3C, BCL6, BCAS2, CNIH1, NSMCE3, SLC39A14,
COX18, TEX22, MEX3C, VMAC, NDUFA11, IFI16, POLI, SLC9B1, NSUN4, BEND6, ANK2, SH2D6, DOCK3, LMO4, DESI2, KLHL12, DLD, P4HB, MFAP4, ARMC12, MIA2, EZH2, LYRM1, DCUN1D3, UBB,
CTSG, DACT1, LUC7L2, MCTS1, CPEB2, ARID5B, ADRA1A, HINT2, POC1A, URB1, FBXO11, PTPDC1, N4BP2L2, SH3BP2, RPL34, PROSER3, HSPB6, FRMD6, TRMT112, PRDX5, CSTA, CHRNA9, DST, MIDEAS, ECI1,
SPNS3, HOXB9, STS, MRPL35, SGTA, PGBD3, PAWR, CLPB, FN1, H4C15, H4C14, ADAR, SSBP1, OPLAH, LIN54, WRAP53, TP53, APC2, PCGF6, KIF1A, RDH11, HSPBP1, PRKAG1, NEIL3, HMGN4,
ZBTB10, SIAH2, CNOT1, SGCG, VGLL4, HSPA4L, HES4, MXI1, PIGV, AIRIM, RPL9, LIAS, SH3BGR, U2SURP, MICALL1, ENOSF1, PDF, RAD54B, PKDCC, LOX, WDR74, ESRRG, NOL11, HDAC9, TTLL1,
IRAK1BP1, FOXP1, BTG1, ROGDI, RXFP4, RPS27, TES, STRIP1, CEP164, MFAP3L, ERICH2, RAN, ARMC5, PTPN13, LRRC31, NFU1, FUT3, ISG20, ZNF711, SATL1, SMIM30, FDXR, NDST2, PCBP4, HSD17B7,
TBC1D17, AKT1S1, GSTO2, C5, NIPA2, PDCD4, PRRC2A, GDF15, MAGOH, NR4A1, GPR137, MAP4, SZT2, MED8, SIN3A, FNBP4, CEP70, CNTNAP3B, TRMT44, ACOX3, NXN, GJB6, ECPAS, EIF1B, LRIG2,
CNOT6L, WDR43, WASHC5, NSMCE2, PMM1, RPS13, EIF4EBP3, ITPRIP, AXDND1, UBR4, RPL24, TAL1, SOS2, STK32A, CEACAM21, RGPD2, RGPD1, PAFAH2, CCNB1IP1, YBX3, LRRC49, LARP6, TTC39C, QNG1, IFRD1,
UBE2J1, FAM219B, GYPA, TAF9, RAD17, AK6, DYNC2LI1, LAMP3, MRPS22, ARIH2, SPATA24, RGL4, MAP1B, NUPR1, PAF1, AJUBA, SNX13, PLK3, RGMB, OBI1, LRRC23, RPLP0, AP1AR, LMO2, SV2B,
SART3, CREM, BDNF, UCHL1, CCT5, ATPSCKMT, ZNF726, TUBB2B, UBQLN2, DTX2, NUDCD3, KIAA0232, SERPINF1, EBLN2, TNFRSF1A, PCBP2, COPS5, ZBTB38, SMPDL3B, TM6SF1, GALNT11, GTF2H3, EIF2B1, CCDC174, ANO4,
PDK1, TRIM2, PPIG, NR1H2, KCTD15, ZFP91, DDR2, NBR1, LY96, GYPE, RBM5, ABCA13, ZFYVE9, TAX1BP1, SKIL, TOM1L1, SCRG1, AIG1, JTB, ZNF687, BNIP2, HNRNPH1, LRRC75B, SNRPD3, GUCD1,
GYPB, PSMB5, CNTNAP3, ANXA4, AAK1, TBC1D9, TSPAN31, ZNF546, CSF1R, TSPYL4, DSE, MRPL54, C19orf48P, SLC25A15, HRK, RAPH1, PTMS, SH2D3C, ST7, PACSIN2, H2BC15, H2AC15, FRA10AC1, SERPINB6, COMMD2,
SULT1E1, SASH1, SLA, CDADC1, PAX6, SEC22B, PAM16, UBQLN1, ZBTB11, SREBF2, SPX, S100A13, CHTOP, UBE2B, CDKL3, PLD3, KLHDC1, C19orf47, GALNT3, DPM1, SGPL1, CTNNA1, AP5Z1, TPH2, H2AZ2,
CYCS, NDC80, METTL4, DDX21, PLEKHG2, UHRF2, SIRT4, MAP2K7, APBA3, PARN, GGH, UTP14C, RFFL, CALCRL, BIRC6, ATP2A2, RFX7, NFX1, C21orf58, HAUS6, ITGB3BP, EFCAB7, SPIN3, CCND2, KBTBD6,
ZC3HAV1, TRA2A, ALPK1, RBM3, COLGALT2, NR2F2, RTP1, PYCR2, GART, RPL32, PNN, TRAPPC6A, BLOC1S3, ETF1, KMT5C, ARHGAP15, RTL8A, TRIML2, NPRL3, USP36, TET3, SUZ12, ELF1, USP25, PITPNA,
SEPTIN2, HDLBP, TNFRSF9, R3HDM1, ZNF414, NBN, VARS1, PTGS2, GPAM, OGFOD1, NUDT21, TIMM9, KIAA0586, LOC102724770, DGCR6, EBLN1, TSPYL2, OR10S1, CD96, ERRFI1, IL23A, BRD10, RHEBL1, SLC20A2, SAV1,
HDDC2, SRSF7, PLTP, RGS3, ABHD16A, SNRPN, NDE1, MARF1, CHCHD2, CREB5, PMS1, ORMDL1, DNAJB1, RAD23A, CCDC171, SPECC1L, CREB1, PLCXD1, FAM167A, SEH1L, ADGRG3, MTCL2, TLCD2, CCNB2, ARL17B,
ARL17A, PFAS, ZNF536, LZTFL1, IRF2, TAS2R39, ADAMTSL1, PPP1R1C, CCDC59, MRPL45, ATG9A, ANKZF1, LRP1B, IGF2BP2, EXOC6B, RFXAP, RGS17, IMPDH2, CD40LG, NISCH, OCIAD1, IL21R, SMAD1, RPRM, EML1,
SLC31A1, MAP7D2, NDUFA9, AKAP3, GEMIN2, RAD23B, ARRB2, PPARD, PCCB, HIC2, OR2A42, ARL2BP, BMPR1A, LOC100421372, HSPA14, CDNF, PPP1R36, ZNF195, MIEF1, FAIM2, SYCP2L, ARHGEF10L, ZNF155, PPP1R12B, SKIC3,
ARSK, SH3GLB2, DNASE2B, RAB39B, PIEZO1, CEMP1, GFOD1, NUP85, CLPX, CHMP2A, PSMD9, HPD, ZXDA, ME1, COASY, RRN3, PAXBP1, NFKBIL1, ATP6V1G2, DNASE2, KPNB1, HMX3, PER1, TECR, TMEM154,
WDR76, PHB2, ABCF2, PAK3, REEP4, P2RY8, PRR7, NOS1AP, GRIPAP1, IRAG2, ABHD3, NFKBIA, SRA1, OPALIN, INPP5J, ZNF766, SC5D, FDFT1, ERI1, MON1A, SYTL5, TTC14, OR2L5, TRMT61B, C5orf34,
PCDHB15, PTPN12, EDF1, MEF2C, WDR18, SERPINA3, MRPS18B, IRGM, FFAR3, DUSP23, SPRTN, EXOC8, RPL31, CEBPB, AKAP7, KIF2C, DEGS1, ZNF575, ZW10, ECHDC1, NICN1, SLCO5A1, RNF114, FBLN5, FKBP9,
TSC2, NTHL1, CAND1, SCAND3, ZFP36L1, INPP4B, C12orf57, PIK3R1, CSDE1, POLDIP3, SEC16A, C9orf163, OR10T2, FCSK, CDT1, CPSF6, SUPT6H, SPHK2, FRAS1, TSN, MLLT3, ZDHHC16, EXOSC1, THAP10, RIPK2,
NADK2, NGRN, PROP1, CARD9, PARP8, FSBP, FANCI, CIRBP, STRN, LAMP5, PJA1, PAK1, ADRB1, OLIG2, HMGB2, BCL7C, ARL14EP, UGGT2, TMEM250, SMIM13, COL21A1, SPATA2, ARSG, MAT2B, RPS6KB2,
NDUFS7, ZNF385B, SNX16, RANGAP1, PEAK1, HMG20A, CAMK2D, PHKA1, NSUN7, GLIS3, TSTD2, SYBU, NCBP1, FSTL5, EDARADD, CCZ1B, SNAPC5, INKA2, DDX20, ACTR3, ZBTB34, SIX5, GLB1L3, FRY, CC2D1A,
BRME1, MCM6, WDR46, PFDN6, RNF152, H4C8, H4C6, DOC2B, ERMN, SKIDA1, WDR6, LRRC56, HRAS, HK1, PI4K2A, APH1B, MAP4K2, ZNF565, ZNF146, SYF2, OSTN, MIER1, CSTF2, NRXN1, PRNP,
CDC42, LPGAT1, KIF17, UQCRB, SPRY4, PCDH12, SUPT7L, SLC4A1AP, SLC26A4, PPID, PFDN2, NIT1, C18orf32, PRR14, GRAP2, CAMSAP3, C11orf65, ZNF532, EID2B, TMEM222, ZNF773, LRP1, CISD1, PLEKHG1, NFE2L3,
PLAC1, SWI5, CHIC1, UCHL3, COMMD6, RUNX1T1, DCT, ZFYVE1, FCHO1, NUP35, SCAF1, PPCDC, PSENEN, PLSCR4, CENPH, NINJ1, FIGNL1, RNF113A, NDUFA1, EYA4, ZMAT2, PRSS8, CNOT2, LSM12, SNX3,
ILF3, ZNF419, COG1, UTRN, UTP6, SUN3, LASP1, BTNL10P, HACL2, CPSF4, TAF5, TRPS1, PSMD7, PHF14, GDAP1, EIF3E, CCZ1, ITFG2, H4C4, KRTAP2-4, IL2, BCAT2, GBP5, HAPSTR1, RBBP5,
SPIRE1, RETREG2, CNPPD1, STPG1, NIPAL3, PRKAB1, PSD3, CMSS1, CCDC28A, TSPAN1, PIK3R3, STC1, BDP1, SLC34A2, MTF1, IDH1, HYOU1, RTP3, CRNDE, TBCCD1, NDRG1, MTRNR2L9, CFAP92, ANKRD40, PHIP,
TSFM, FERMT3, ESCO2, ZNF736, SPIC, EXO1, PLXDC2, ACAD9, TMX2, PLCE1, MED19, ESYT1, ESCO1, EFR3A, UFC1, CLDN12, ZNF22, NPBWR1, CASS4, SRD5A1, PRPF38A, ORC1, EID1, C3orf86P, DUSP6
